Compound: snap
Species: Homo sapiens
Database: DSigDB
Evidence: text mining of abstracts

Genes named with it (3):
- CSF2RA (colony stimulating factor 2 receptor subunit alpha): PMID 23833052, 21159997, 23836689, 20705916, 19533679, 23077099
- ISYNA1 (inositol-3-phosphate synthase 1): PMID 20233438, 23797094, 21552122, 20689935, 22610191, 21413022
- SNAP25 (synaptosome associated protein 25): PMID 23827962, 23833052, 21159997, 23031262, 20349314, 25023422
